Irf1
Mus musculus (genes given as human orthologs), Harmonizome dataset JASPAR Predicted Mouse Transcription Factor Targets 2025

interferon regulatory factor 1. IRF1 encodes interferon regulatory factor 1, a member of the interferon regulatory transcription factor (IRF) family. IRF1 serves as an activator of interferons alpha and beta transcription, and in mouse it has been shown to be required for double-stranded RNA induction of these genes. IRF1 also functions as a transcription activator of genes induced by interferons alpha, beta, and gamma. Further, IRF1 has been shown to play roles in regulating apoptosis and tumor-suppressoion. [provided by RefSeq, Jul 2008] (NCBI Entrez Gene Database, 3659)

Link: https://ncbi.nlm.nih.gov/gene/16362
Set type: transcription factor
Association: target gene-transcription factor associations predicted using known transcription factor binding site motifs
Measurement: association by computational motif search

Genes (2500):
SYCP3, SPIN2B, PRAMEF7, VN1R5, OR4C15, OR5P2, DEFA6, OR8K3, ZNF34, PRL, TAS2R14, SPOP, IFNA7, OR5B3, OR8G5, ALYREF, CLDN34, AADACL4, CWC22, OR4B1, H2AL3, OR2AG2, EIF1AY, TRIM5, MRGPRX1,
OR14C36, PCDHB5, OR5H15, OR4A16, SSX4B, OR2T5, BRK1, RBMY1D, SH3BP2, KLRC1, FPR2, MSANTD5, CYP3A5, PRSS2, OAS1, OR4C6, CISH, CHIA, CSTA, KLK1, OR14A2, HSD3B1, OR7D4, SIRPB1, MRPS17,
MNDA, OR5AC2, OR10G9, KRTAP13-3, SLC22A9, TAS2R10, H2AB2, SERPINA3, OR7E24, CYP4F12, SULT2A1, ZNF429, MAGEA10, KRTAP4-3, OR5L1, GBP6, CD300LF, SNUPN, ZNF845, SLCO1A2, PCDHB4, OR7G2, ERVFRD-1, C1QTNF5, OR10AG1,
SLC38A1, FAM9B, OR8H3, AKR1B10, POTEA, SERPINB9, IFNK, MGST1, SPAM1, KCNK15, SERPINB6, BCL2A1, OR10A3, KRTAP4-5, PCDHA9, GSDMC, OR4D10, PLEKHG1, OR11H7, RASGRP3, OR4F17, GZMB, OR5T2, RNASE3, TMPRSS4,
SPATA31F1, NSUN7, TECTA, MRLN, KRTAP10-11, OR2W1, CLEC2D, APOL3, FBXW12, CIMAP2, CES1, OR4C46, OR7A17, OR2AK2, LILRB5, OR4X2, OR4L1, DOT1L, HAVCR1, OR2A1, TTLL9, OR2H1, OR5AN1, NDFIP2, STOX1,
ZNF775, POT1, THSD4, PCDHA4, TCEAL6, H2BC13, OR5M1, S100A9, OR51F1, OR7G1, ITGAL, C5, MAPK10, VN1R4, SMCO1, ANKRD37, MMP1, ECI2, TAS2R13, OR10Q1, OR5D3, CCNB3, DUSP28, REG1B, TRIM43B,
SLC30A3, REG1A, PYCR3, PNKD, SERPINB3, TAGLN, OR5P3, OR52R1, OR2A14, OR8D1, TRIM38, SPATA31G1, PAPPA, VWA5A, OR10D3, OR6C70, CCDC93, JSRP1, ABCB1, CYP2A7, CMC4, PPARG, H4C15, NLRP9, PHF11,
ARAF, OR56A3, VWF, OR6C6, CFAP144, COLGALT2, NOM1, OR4C16, TNFRSF10D, CD36, OR5T3, OR5D18, NR2F2, TEX13D, IPCEF1, OR5K4, SERPINB1, WDR24, OR4K15, FGF14, OR1I1, PPP1R2B, KMO, MPEG1, DSCAM,
OR5D14, WDR18, ZP3, GHR, SLC51A, PAQR5, ADAM20, MPZ, OR10G6, OR5M9, GATAD1, TCL1B, ANG, MAGEB6, CSF2RB, TBCA, MRPL11, ACOT1, OR5K2, GLIPR1L1, CES2, KIR2DL4, DNMT1, SLFN12L, OR6C1,
SLC6A20, OR5A1, GAL3ST3, TRPC7, CD209, PTPRQ, COL28A1, RDH16, GPR52, UBE2U, SLC4A4, DUSP10, IL10, SHC3, DPP8, WASL-DT, OR1S2, OR10H2, DKC1, SFSWAP, TAAR8, IRGM, OR7G3, OLFML1, DMTF1,
GPR85, RAB38, OR10X1, SIPA1L1, TKTL2, OR56A4, PZP, NUTF2, LY6L, CLTRN, KCNH8, RHOBTB1, MSRB2, NLRP4, BTN1A1, CDH19, PSME3, H2BC4, CNTN6, PCDHGA10, OR52A5, OR9I1, PCDHA2, RBMS2, CDC5L,
BRMS1L, TESPA1, OR6C76, GIPC3, LRIF1, ARID5B, RCAN1, OR2Y1, DEFB132, SCN3A, NAT8, OR8B3, OR5AL1, OR1N1, HAO1, OR8D2, CBX1, OR2AJ1, KLK6, WNT8A, STAG2, LIPI, OR8B12, KITLG, TENM2,
LY6S, ABCA6, PRDX5, GLYAT, OR10AD1, CXCL10, AMELX, IMMP1L, TNFRSF14, SLC25A36, UBXN2B, ASMT, DHRS7, TMEM192, IFIT1B, CD200R1, OR4C11, OR52J3, OR8K5, CPB1, ZNF747, DRG2, MMP12, LOC107987479, OTOA,
ASB5, SLC48A1, OR2T7, RORA, KBTBD6, KLRB1, PNMA6F, GCM2, TP53RK, LSM6, TMPRSS15, IL11RA, MAGEB18, BLTP3B, EPHA7, RPGRIP1, BCL7B, MTERF1, RNASEH1, AOC1, OR11H6, KCTD4, LAMTOR5, FABP2, ALDH4A1,
LRRIQ4, MYT1L, RPS6KA5, TMEM45A, PCDH10, FN1, ORM2, PCDHB16, MRPS10, POLR1A, ZNF233, RRM1, GABRG1, CFTR, COX7B2, HBQ1, CD4, ESRP1, BSPH1, AARS1, TSPAN6, SAMD7, BPNT1, CREBZF, FAM107B,
TYRP1, CLN8, PRR23B, SETD1B, ANTXRL, GJA5, SF3B5, TAS2R46, OR4F6, TOR1AIP2, GCNT3, ZNF83, OR10W1, DCUN1D1, CYP7A1, KCNK10, LRTM3, OR3A1, GGT6, RHBDD2, OR52N2, OR5AS1, AGA, SPINK9, IZUMO4,
MOB3A, FIS1, TUBA3C, ZNF780A, ELP4, CMSS1, AGL, OR11G2, STX18, RAET1E, FAIM, CDK6, SUPT20HL2, OR51B6, ZPLD1, TPCN2, NR1H4, WTAP, OR51V1, PCDHGB1, AMTN, AGTR2, OR51M1, TMEM69, CD40LG,
COPS2, VCAM1, SPAG16, FNDC7, CTNND1, CD24, CNGA4, OR6X1, MRPL30, ODAM, ADCYAP1, PDZD2, GPX8, FOXA1, ZNHIT3, SLC9A7, SLC9C2, SLC13A1, ZNF606, KHDC3L, POLA1, SEMA6A, PCDHA1, ZNF724, DIMT1,
VTA1, GID4, UBAP2, CTSO, LNP1, HEATR1, CNBD1, OR2B6, BUB3, ACRV1, CT45A10, MYB, PDCD2, RIPOR3, FLT4, TPST1, MED12, VEGFD, AVL9, BAAT, ACTBL2, OR5C1, CHAMP1, SEMA4F, KHDC1L,
SLC28A2, XIRP1, TGIF2LY, SRSF4, SLC22A13, CCDC73, CHORDC1, TFEC, CHGB, RPL35, KBTBD7, OR10S1, PTGER3, FLT3LG, GPRC6A, HLA-DMB, OR4C45, PTRH2, OR9K2, STK24, GSTM1, OVCH2, UBXN1, DUSP21, SOAT1,
GPR18, CDC14A, PTER, MMAB, SRP54, HLA-DRB5, OR4Q3, CEP250, SULT1C4, METTL1, KDELR2, PI4K2B, ALDH1A1, IST1, CRISP1, OR5K3, SLC10A2, PLP1, TK2, REP15, ADIPOR1, ZFHX2, OR2A12, TFAP2D, MTM1,
ROBO2, CD300LG, PDS5B, CFAP206, MYO1E, CCDC57, PPP4R3C, CLEC4C, TLR7, TGFB3, SLC17A3, OR56B1, CALN1, CPA4, OPCML, TRIB2, HMGN5, SCTR, FGD1, DYNLT1, ZBP1, BHMT, VPS41, SERPINI2, IL33,
CDKAL1, COX15, CUTC, EXOSC4, OR10G3, FEM1C, CSDE1, PREX2, FDCSP, SLC39A3, ERMARD, OR6K6, SLFN11, TSGA13, CABCOCO1, SAMSN1, DYNC2I1, RNASE1, HACD4, PHKA2, CMTM6, PCDHGA6, BRCA2, SWT1, TRMT1L,
STK4, LRRC39, FCHSD2, CACNA1E, RTKN, OOSP1, OR13C8, ZNF692, PFKFB2, OR2A4, MITD1, RCAN2, WLS, NLRP1, ZC3H10, OR8U3, RGS18, FZR1, MICA, TM2D3, GPR141, YWHAB, PIGR, TC2N, BBS5,
SOX30, VHL, ELK4, HAUS1, CXXC4, NAPSA, PIK3C3, PPM1A, PALM2AKAP2, PRSS57, INPP4A, TMEM128, TCAP, OR8U1, CEACAM21, RAD18, MIURF, PCDHGA8, COIL, ETV1, ATG2A, NOL6, SELENOP, CRISP2, GRIK5,
FAM90A19, SYTL2, IDO1, SLC25A15, OR6N2, PPP1R1C, RARB, PCDHGB7, RNF138, LIPH, TEK, OCM, GSTP1, STT3A, OR5D16, TRIM26, MIPEP, KLHL24, BEX3, CCL24, TAL1, UGT1A7, ARID3C, PCDHB12, OR11A1,
GLYATL3, OR5W2, PCDHGB4, BTN3A1, IDH3A, FHIP1A, ZBTB7A, LMTK2, SPRR3, POM121L12, PCDHA8, PIK3CG, OR2T8, SLCO6A1, TM4SF19, OR8G3, RGSL1, AGR3, PCDHB9, TTF2, EIF4A3, FUZ, CCL23, OR4E1, ANGPT1,
KAT2B, CTAG1B, ATG14, GPR174, GLMN, NEUROD6, H2BC11, RBM12B, TGM7, CLASP2, EEF1AKMT3, DNAH7, EFEMP1, CCR9, SLC26A7, BRCC3, OR51Q1, PSIP1, TBCC, SNAPC1, RCBTB1, SPAG6, SF3B2, NPVF, CA5B,
TMT1A, TAF7, POLE2, FIGN, OR5V1, SMIM10L1, NEFL, CACNB3, ISCA1, MEIS2, TSC22D4, PLPBP, BPIFA1, SLC22A14, RSPH4A, UGT3A2, CYP4F2, EBAG9, ADRM1, CLEC12B, CCDC181, NRXN3, OR4A15, OR8B4, UGT1A6,
MRPL4, PPY, MEIS1, CLEC4M, RGS4, UGT2A1, OR4X1, JCHAIN, PLCL2, FOXN4, SLCO4A1, MUC20, CCZ1B, DNTT, STRIT1, NLK, LDOC1, ADAM12, TMBIM1, OR52N5, TRIM6-TRIM34, CD300E, KLHL36, MAPKAP1, NDUFS4,
TBX22, TP63, BRINP3, TACR3, COX7A2, PCDHGB5, IPO8, TSLP, TMEM270, SRPX2, KDM5D, MYBPC2, ACAD10, RFX5, CEP44, DNAH17, PAX9, BUB1B, CUL1, USH1C, PCDHA3, IL15, LDLR, RNF128, IL22,
ICOS, PRKAA1, CIB3, RSBN1, MAX, TSPYL4, ZNF280B, CYLC1, ERCC5, PCDHA13, TAF1A, USP49, SLCO1C1, KPLCE, TRPV2, DYNLT2, GBP2, MUSK, BANK1, FCGR2C, KLRK1, CCL5, EBF2, MORC2, CCN6,
MSTN, JARID2, ESR1, TMEM126B, MYNN, MX1, CPA2, VSIG1, ATP5PO, DEFB136, TIFAB, TTC23, STRC, PCDHB1, CIMAP1D, PTPN21, LELP1, LRRC66, LPAR6, TMPRSS11F, HRC, ARFGAP1, KRTAP5-11, DDX18, MTMR11,
IFI44L, TCP11X1, DNAAF6, CR1, SLC1A3, KANSL1, TPTE, SPTA1, IL33R, CYTIP, TOGARAM1, OR7C2, LNX1, NDUFAB1, DENND4C, MARK1, SOAT2, IL2, SLC4A5, CERS3, PDHX, SYNJ2BP, CLDN25, ARPC3, SEC14L4,
FAM236B, TNRC6A, CD38, RNF39, ENOX2, KLHL22, COX17, RLIG1, FMR1NB, NEB, SUCLA2, MRPS34, KIF4B, ATG4C, N4BP2, ATP5F1A, CLRN1, CALCA, TRPM3, GOLM1, POM121, DAW1, ARG2, LHX6, IFT74,
MALSU1, OLAH, IL25, ARMCX1, ATOSA, SHBG, ABCA4, TMPRSS5, CD53, ADGRL4, A1CF, KRTAP3-3, NASP, FHIT, CENPE, CLIC1, OR2A2, OR10J5, OR2C1, CAPSL, KLHL32, KCNJ8, OR10A4, RRAGB, SDC2,
STOML3, COLQ, OR2J2, MGAT4C, VSNL1, KCTD18, LRRC19, SACK1C, MTF2, FER, QRFPR, CTSC, TMEM140, INPP5B, LCLAT1, ZMYND15, SNAI2, ATP6V1B1, CFHR1, CCR3, CCDC66, GRID2, NRCAM, MAP7D2, NHLRC3,
CD69, ADGRG7, ADH1B, WFDC13, SREBF1, RNF7, OBI1, BCL2L14, MTX3, KLRG1, TRDN, SLC67A1, CORO1A, CTTNBP2NL, DDX52, FRMD3, H2AC20, ATP6V0A2, FGL1, FMC1-LUC7L2, HTR1A, ADGRL3, CLTA, TPGS1, HMGXB4,
ZNF672, IKZF3, E2F2, TFEB, NTRK3, FYCO1, TUB, SULT1E1, CBLN2, PIGK, CCNT1, SPMIP11, HORMAD1, CENPA, ZFP90, MC2R, PMP22, BDH1, BDKRB1, SULT1B1, ZNF248, ANXA10, SLC51B, SHROOM1, SMIM29,
HSPE1, UBL3, WDR1, FANCL, NRL, OR5B12, PM20D1, TCEA1, B3GALT2, COX7A2L, THOC2, PCDHGA9, LCE7A, UBE2Z, TMEM106B, RSPO4, NR1I3, DEFB103B, FGF10, ZNF345, NXT2, OR2A25, STEAP3, MEF2C, OR52E4,
TSPAN32, PPP1R14A, PROSER3, P2RY14, COQ2, CABS1, PABPC3, PLA1A, LUM, RASGRP4, VPS72, MYOG, ZFP30, LIN7A, GATA1, IL21R, GPR171, LASP1, AHSA1, SAMD9L, MSANTD4, CCR1, MED24, ZNF750, CXCR5,
TECTB, NT5C1B-RDH14, RERE, CPNE2, RHOBTB2, CENPW, CEP126, TELO2, SCN10A, MYRFL, CDAN1, OR8A1, PLEKHA3, MTG1, CLASP1, MRPL41, OR4K5, DEGS1, SCGB3A2, GTF2IRD2B, OSTN, PCDHGA5, SPATA46, KLK5, AAR2,
SP8, ARHGEF7, CUL5, TTC29, GARIN1A, HSPA5, EMCN, AKAP9, PRNP, SASS6, OXNAD1, OR6A2, GCLM, PLSCR1, SLC9B2, TAS2R40, RUNX1, ZC3H12B, RETNLB, OR4P4, DCX, ROBO1, GULP1, TNFSF15, SND1,
IFI30, TLR4, ISOC2, DPEP2, TMEFF2, CNTLN, CNGB3, CCDC22, SUSD6, SPINK8, FUNDC2, RD3L, ZNF428, MRPL44, WDFY1, TRIM50, TGDS, PRR32, SMOX, RCC1, TMEM220, PRPSAP2, RASL12, SPRED2, GSDMA,
NCBP1, TEKT3, MYEF2, SH3PXD2A, CCNI, BSX, FLG, OR6C2, ZC3H8, TYMS, IL17F, PROX1, PVRIG, RHCE, SLC17A1, MCEMP1, FMO4, TPK1, CCDC188, OR6C74, FER1L5, DPH6, AP2S1, EBPL, OR4C12,
BBIP1, HILPDA, CARD11, CD46, FBXO8, ZC3H14, SPTLC3, SCN8A, OCRL, FBXW10, CUZD1, CLDN10, SRL, CPT1A, DDX60, LPIN2, MAGT1, NAIF1, IKZF2, PLA2G4E, PSD3, CTNNBL1, TAF5, CCDC62, ANO4,
PIGM, IRF2, FMO5, PIP4P1, ZNF77, LRRC8D, CCDC70, OR9G4, ADGRG4, GJA1, GNGT1, TECRL, STYK1, POLR2K, FSIP1, NSMCE4A, SPCS3, BMP15, ATOH7, DSG1, CTSS, TFPI2, ARX, DYNLRB2, ZZZ3,
MROH2B, HOXA9, ZIC3, SSBP1, ALAS2, SLITRK6, NLRP14, MTR, RNF133, GPNMB, ELOVL3, TCHH, IAPP, ALDH7A1, ESR2, PDE6B, SUB1, MYOT, SNX6, OR2AP1, PRSS54, MRPL16, TIMMDC1, PRKRA, CDH5,
OR52E2, FSIP2, ELOF1, IFI44, ATG16L1, AIM2, SZRD1, NAV2, FYN, TXNRD3, SST, CPQ, OR5M3, MOGAT2, AKR1D1, FABP7, CRTAM, GPR15, NUBP2, SOD2, GP6, OLR1, STPG4, WDR89, VPS11,
TNFSF4, P2RY12, COL3A1, CAPZA2, NAMPT, PDCD1LG2, PMCH, RAB33B, HCFC2, ITGAV, KRTAP4-12, RNF19A, NLRP10, ATP8A1, CPLANE2, WDR75, KAT6B, KLHL28, KIAA0408, ACKR1, SLC12A1, CDC37, PCDHB7, CIART, CLDN7,
CHRNA9, GNAT3, MBOAT1, ACOD1, MKNK1, BNIP3L, PDE7B, GYPC, TTC14, SPATC1, CCT8, MAGOHB, PMEL, STK25, PKLR, MITF, ADAR, FBXO36, TRIP12, EPB41L3, RPL38, RAB3B, DAND5, ARMCX5, GPRASP1,
TMEM106A, MSR1, SEC14L3, OR52I1, OR13F1, CCDC50, RNF148, PIMREG, NUP54, DPP6, USPL1, TAAR9, FOXN3, DACH2, SERPINB8, LBP, CYCS, CCDC60, EMC2, ZNF532, HPGD, RFK, CELA3A, COMMD3, SLC60A2,
ZCCHC13, TMEM160, CDK19, NYAP2, FAM53C, EPGN, LITAF, ABCA9, CMPK2, DCLRE1C, LRP10, APOBEC4, EPHA3, ANXA1, IL7R, H3C13, POU6F2, SH3D19, EMC4, TMEM174, PCDHA10, RPLP1, ICE2, OR2D2, OR56B2,
OR51T1, ASB9, NKD1, KLKB1, EVI2B, ZNF362, KIAA2013, PLA2G15, FAN1, UGT1A3, PMP2, ST8SIA3, TMED4, TNFSF13, MYL1, HEPACAM, ELP2, MYBPC1, KGD4, CHAC2, UCHL3, MPP3, ACSM4, PXMP2, OTOGL,
LINC02268, SLC25A21, GNG8, PCDHA5, COL25A1, IL18R1, TUBB, ATP6V1G3, AZIN2, DHFR, IFFO1, SERTAD3, CHCHD5, ENAM, SLITRK1, KIT, SNIP1, ESD, LAMA4, OR5I1, TM4SF20, CAND2, MBIP, NMT1, DCAKD,
SPESP1, ZNF358, MTMR2, TAS2R38, BRD9, TRIP13, DSPP, TSPO, FOXF2, TMEM67, GNRHR, OR5M8, KLHL41, ATG4A, TMEM209, CREG1, RNPC3, DESI2, SPATA31H1, SMPDL3A, ASB11, GTF3A, SIRT1, CCL27, ZNF608,
VWA3A, GIMAP1, RIIAD1, PIP4P2, NOX3, IFIT3, SLC7A11, HLA-DRA, RPLP2, MIB1, MSH4, ANKUB1, HSD17B13, SREK1IP1, PPP2R3C, SLC9B1, AP4S1, ZNF444, ZCCHC12, CPA5, ZNF521, MTCH2, OR6S1, C4BPA, TOPBP1,
TIA1, HOXD11, NOL3, OR4K2, TENM4, PLSCR4, MTCL3, ERH, S100A11, AIMP2, THY1, HLA-DQB2, DDX11, USP9Y, HAPLN1, SMIM11, AASDH, SCPEP1, TLR8, IFT70B, SDR9C7, PGGHG, PPP1R15B, KANTR, SPINT1,
KLRD1, NUDCD2, MOXD1, ZCCHC7, RIMBP3C, NDUFA3, OOSP2, FOSL2, SKA1, UTP14C, RUMY4, RPS6KA3, MED6, UTY, SPTLC1, TEX51, ARMC1, CCM2L, FCRL1, PAPLN, NFIA, IFNL2, BIN1, CAPZA1, MAD2L1,
SH3BP5L, RBMXL1, IDI2, EME1, MIER3, RUBCNL, GPC5, SIRT5, WDR59, EHBP1, AFM, APOOL, GPR87, CCN4, LCE5A, SYT12, RGS3, TOX4, KRT6C, PRPF38A, KRT17, POLR1D, CNTNAP4, CALCOCO1, ZC3H3,
ONECUT1, ZNF488, ANAPC5, SERPIND1, MYADM, PRKCG, ZNF609, ASH2L, LRRC15, FOXO1, MVB12A, TRMU, PPP1R8, PPT1, FAM151B, MRPL13, SLC35D4, SLC5A8, SCOC, SETD6, PGCKA1, RGS21, RHOG, WNK3, GSX1,
USP48, PWWP3B, EVI5, TBX20, NKX6-3, IFNE, KCNV2, ITGA6, LYNX1, ANXA5, IL36R, LZTS1, CDX4, PTPN20, GRHL3, TEX47, HOXA10, ACTC1, ZFP36, FPGT-TNNI3K, WDR45, USP32, PRPF40B, RDM1, NSUN5,
BMP3, VDAC2, DYNLT5, CRADD, UPRT, TMEM232, SPARCL1, ARL14EP, LPA, TAAR1, REM2, RAPSN, ERBIN, FGGY, EMID1, ACTR2, SRPK2, HOXB3, PCDH7, RBM41, UBE2V2, OASL, OR12D3, FGD5, NDUFAF1,
SLC22A2, KRT33A, EIF2S2, CHL1, EID3, BIRC2, CTRB1, ADCK5, YJU2, NIF3L1, ZFAND6, CEP72, POGLUT3, DCAF17, RPL29, CFAP141, PRRX1, ATXN2, WDR62, CS, EPHX1, HDGF, KCTD1, ZBBX, SPINK5,
PLSCR5, CCDC97, HSPB1, ITGA4, PLD2, RPL6, CHRNB3, KCNJ14, FAM177A1, XKRX, COL1A2, MSS51, DMRTA1, PCDHB6, FOXI3, DHRS2, VPS4A, RXFP2, PLXNA3, RIPK2, TSPAN13, PRCP, POU2F3, DDIAS, TSTD2,
SGPP2, AMHR2, RBM44, BCL10, ARSJ, OR51G1, COLEC12, XIAP, CEP15, CATIP, MMP19, ZNF827, OR4C5, OR5AP2, SLC27A2, OR13A1, ZNF346, SPCS2, UGT2A3, VWA2, OR2I1, IP6K1, DUSP22, NXPH1, TSHB,
TMEM120B, EPHX4, TMOD4, SUMO2, CPVL, NDUFS7, MREG, PCDHGC3, ZNF566, LGI4, ZDHHC20, S100Z, RAB11A, THBS2, ZKSCAN7, COG3, IGIP, DYNC2I2, MTAP, GIPR, ZKSCAN1, TMEM40, SRMS, SH3GL2, RTP4,
GTF2A1, OR11H4, AGER, ANKLE2, HEMK2, MAP2K6, CSRNP3, ITIH4, FAM167B, MUC17, DIAPH1, CHRNA1, RNASE10, IDNK, TDO2, FZD6, SYCE2, DSTYK, HNRNPH2, MELK, ACYP2, FUNDC1, ATP6V1C1, FYTTD1, RUBCN,
SLAMF9, FRRS1, PKHD1, DNAJC24, ZNF558, MBD3L1, B4GALT7, GPR65, PSPH, HIGD2A, NOP16, CTPS2, ICAM2, PRSS12, GZMA, CFB, SEPSECS, MRO, HAUS5, SEC14L2, ODAD4, TAX1BP1, PPP2R2B, CHRNA10, TMEM163,
ZNF503, RPL36AL, LRP11, DEGS2, TCF23, CCDC150, DTD1, RPS14, KBTBD11, MED7, AIFM3, TOR3A, LAMA1, ENPP4, SYCE1, OTC, BUD13, CCDC172, TSPAN31, OMD, TTC9C, GPA33, ZPBP2, GKN1, TDRD1,
IL9, ABCF3, ANKRD44, ERBB2, TPRG1, BIRC5, TASOR2, OR52P1, ZFP1, ANO5, ZNF721, LDAH, MINDY1, PRP4K, TAS2R4, MMP8, TMEM52B, FANCG, CDCA3, STING1, GATA4, TUNAR, FBXL12, TMPRSS11D, TMPRSS6,
SPACA6, TACC2, BMS1, PBLD, C1S, TMPRSS7, ZSCAN12, TULP4, DMAC2, CACNG8, ZBTB48, CDC25A, OR52B2, MINDY4B, GRID2IP, RTTN, POU3F4, TRMT2A, RANBP1, SNX33, SLC8A1, EFCAB5, QTGAL, PCDHGA4, DENND2D,
HSD11B1, ATP5MGL, NDUFC1, METTL4, ERCC4, PRMT2, CDC37L1, FANCM, GOLGA3, MYH1, RBSN, SPINT4, EXTL3, TM4SF1, CIMAP1C, GALR3, EPHA4, NOPCHAP1, TRAPPC3L, STAT2, ETNPPL, SEMA4G, UPP1, WRNIP1, SLC39A2,
MTTP, FCGR1A, OTOR, OR5B2, OR1R1, RPTN, AGMAT, TMCO1, HHLA1, CCDC169, LTA4H, SRPRB, CLEC7A, INTS2, FAM3C, GDF3, RCC2, RMDN2, PEX2, ASAH2, CDK14, CFAP299, OGFR, POLR1E, FBP1,
RNASE4, GPR75-ASB3, GPR75, KIF20B, KCNAB1, CIMAP3, ZNF217, GNA13, MYOF, VTCN1, H2BW1, ARL6IP1, SLC25A16, LAMP2, AOAH, TRAM1L1, CYP8B1, EPSTI1, TMA16, VIT, DNAJC5B, EID2, CAV1, PSMB2, NFKBID,
ACSM5, EXOC2, NMNAT2, ACTR5, ACSS3, CHODL, IL4, FAM171A1, SORBS2, EDIL3, GLRA2, TRIM15, GRAMD1C, BLMH, RPL32, AQP5, IPO9, SCARB2, CCDC138, CD226, FBL, SMC1A, SYSRN, H2AP, DNAJC5G,
DOLPP1, CADPS2, DNAJC17, ZFYVE19, GUCA1B, NDUFB6, LIG4, ABHD13, LOXL2, MICAL2, APOO, ITPKA, ATAD2, GPR15LG, KLHDC2, ODAPH, CD34, BNIP3, CLCC1, CXCL13, SPATA6L, TNK1, MPP2, FAM169A, SLC25A43,
NOP58, ASZ1, TREM2, OR6K3, DEPTOR, ADAM22, KCNJ16, FIGNL1, BEND5, OTOL1, TUBG1, RETREG3, GASK1A, SLC61A1, FSHB, ACSM2B, ZNF329, NARS1, TXNL4A, CDCA8, DTYMK, INTS6L, IRAG2, CCL3, NMT2,
EFCAB11, TDP1, NDUFAF4, NPSR1, XDH, SPDYE21, SYCP2L, ADAM28, KRT12, LY86, PPFIA1, TMEM200C, PHACTR1, EXOC1L, CMTM2, ARHGAP42, OMG, ITIH2, ELOC, LSM8, TTR, TNFAIP6, CCDC68, DNAJC5, ZRANB2,
RAMAC, RBM38, TMEM71, FHL5, CYB5R4, DEFB110, SMARCAL1, OPN1SW, TMPPE, GLB1, MICU2, MIGA2, RP9, MIOS, ACSM1, MS4A6A, ZC3H7A, RNASEK, SKA2, FAM240B, STX19, CCDC77, KDM5A, ENTPD6, CSRP1,
DPPA3, EXOC6, HEATR5B, ALX4, GPHA2, IFT88, OXT, CCL19, IFT22, STAG3, WFDC9, PLXNA2, G3BP1, SEPTIN3, CBX6, ERMP1, THUMPD3, KMT5C, CLCN3, CRYBG3, SFT2D1, EQTN, TKTL1, CYP4F8, RNF150,
APOBEC1, TTPAL, OSR2, VNN1, CPNE8, TAS2R3, SLC15A5, RAI14, CNIH1, MCIDAS, EXOC1, DNASE2, CLPX, AIDA, PRR9, TIPE1, HDGFL2, RAD52, TLR1, OR9H1, OGT, CD300C, TMOD3, THOC7, CDON,
FMO1, MMP15, CNTNAP2, EML6, SQLE, GCM1, ZCCHC2, TMEM94, PISD, GMPR2, NOL12, SLC35B3, CLRN3, TRIM2, CCDC112, NPHP4, F2RL2, MTMR10, MTLN, TCIM, TSSK4, GPR88, COX16, HSD17B6, CSTL1,
PPP1R12A, MAPRE2, NTS, NKIRAS2, TENM1, GBP5, FLRT3, ZBTB12, CNGA1, TAF4B, BMX, DDI1, CCDC141, NIM1K, TBC1D20, CCDC28A, ZFR, SOX6, TMEM215, DCTD, ZNF395, POU2AF1, BLTP1, IRAK3, MFHAS1,
PNPLA3, AP1M1, SLC35B2, MYPN, POLR1B, OR10A2, ARHGEF26, FBLN5, DEFB107A, CDKL5, ZNF473, MNS1, CASC3, NIT2, DCST2, MAGEB5, CAVIN4, RANBP3L, SLC5A12, ZFPM2, RAD51AP2, SLITRK2, NVL, ADAMTS5, OR4F29,
OAS2, KDM4C, PFKM, GIT1, CCDC124, GCAT, TRAPPC11, SLC14A2, SSMEM1, SERPINE1, MFAP1, ERMAP, MCCC2, PPP3R2, SAXO5, TNFSF14, PTX4, NPRL3, IFT43, GLOD5, DBF4, SLC25A40, MEIKIN, DUX4, MYH13,
LNX2, MLXIPL, MEIOC, NUDT21, CTLA4, ZNF800, SLC15A2, TBC1D32, GAREM2, LAMP5, SASH3, CHERP, DFFA, SLC9A8, UTS2B, LXN, XRCC4, RMI2, MS4A5, PI15, WASHC2C, CD101, ATXN1L, TNMD, BORCS5,
COQ8A, SRRT, LRIT2, SEPTIN10, SLF2, TMEM167A, OR1J4, ZC3H7B, RPEL1, ZNF174, TPO, EIF1B, NEMF, YIPF4, ECM2, RSPH3, ARMH2, NMBR, TENT5D, TNNI3, VMA21, GABRA2, FKBP1B, FAM228A, CMC2,
SETX, FYB1, ACBD6, FBXL13, FAM178B, THEM4, SLC7A13, TMEM156, SAE1, KRT5, CCNYL1, TIGD4, CCDC39, MILR1, RAPGEF2, E2F6, LRRTM3, MTFR2, ZNF366, NRXN1, EFCAB7, PRIMPOL, CASP3, VMA12, CUEDC1,
STK33, TFCP2L1, MS4A2, LHFPL1, JKAMP, MFAP2, ARHGEF2, CACHD1, BCL11B, FAM13A, SLC17A7, CYSLTR1, TFAP2B, M6PR, ACO1, TIRAP, SEMA6D, HDHD5, TPR, UTP15, ANKRA2, OR2W3, STAB2, POFUT3, RBBP6,
ARMCX4, TCEAL1, CHCHD4, ZNF426, VAMP4, H1-6, GMPS, OR2V1, CA8, ZNF878, ZNF711, SERPINA1, MMP3, PTPRC, LRRTM4, GLTPD2, CCR2, NDC1, MAIP1, SYT10, KDM2B, NAALAD2, PLS3, USF1, TCF7L2,
MYC, AEN, TCHHL1, EPPIN, PRR5L, VSIG2, PIK3C2G, AADAT, LAMTOR1, IGF2BP3, CNOT11, POLR3C, SCFD1, C1GALT1C1, SPMIP3, SLC6A1, METTL8, EIF3D, SALL4, IBSP, MND1, TLK2, COL4A5, SPATA17, PRSS58,
MAP3K19, TMC3, MPC1L, C4A, COPB2, GGT5, TMPRSS11A, DNAJC13, ADRA1A, ATP10B, CYP26B1, TEX13B, AHSG, MAPK3, CENPC, ZHX2, LRGUK, ADAMTS6, VWA3B, FGF13, ASIC5, STN1, HMMR, AASDHPPT, TNFSF9,
TRIQK, ITK, MAFF, CHMP1B, OR51I2, BTN3A3, UNG, SMYD4, DRC2, PAX4, HNRNPC, LIPC, S100G, PEMT, ATG7, PLA2G12B, ABCA8, SPAG5, HESX1, IFRD1, PGAP1, SPC24, TRIM45, SNU13, SOSTDC1,
CDRT4, VIPAS39, PSMD4, SFPQ, SLC27A6, POMT1, HELLS, SNAP25, OR4D5, MBNL2, SERBP1, MYLK, ZSWIM2, TNFRSF4, SLC35F6, PRKAG3, TBX18, METTL16, EPYC, RNASE9, RFX6, ZNF892, POLDIP3, HOXD4, HOXD3,
SMIM31, RASL11A, ARMC7, MLLT6, MCAT, PRDX4, GTF2A2, SLC25A38, JMJD1C, SAMD12, MLH3, CELF3, BCHE, DMXL2, NCR1, HNRNPF, ACOT9, NBDY, KISS1, GRIPAP1, SFRP4, OR4D6, UBA3, DOP1A, DISP1,
XRRA1, ERI2, REXO5, COA4, CRISPLD1, SDHC, TMEM9, GP1BA, RNF17, ADGRB3, SLC7A8, MEIG1, YY1AP1, ANXA13, GPATCH1, SCG3, ATP13A5, TGM5, CSTF3, BUB1B-PAK6, MAB21L3, FGFBP1, KATNA1, TOMM7, ELL2,
PCDHGA11, TRARG1, BBS1, SMAD6, GNAO1, OR1A2, ACTR8, PTCH2, RELL1, FAM117A, PHF8, ZNF383, PRR11, PALM, LHFPL5, PFN4, FAM228B, TREML1, WSCD1, ELMOD2, MCM10, MAGEB2, LMAN2L, TMSB10, CD247,
SERPINB13, DEPDC1, EID1, DEFB128, ODF2, ROS1, CCAR2, FAM131C, RAD51C, CA1, ATAD1, FBXO47, JRK, SPINK14, JTB, FUCA2, RHOH, PPTC7, HEATR4, MRPL9, ATP6V1F, POLR3E, OR6N1, AICDA, NUF2,
MEOX1, PDCL, RWDD2B, CCDC179, LIPT1, BCL6, SLC25A13, MUC16, METTL17, BBOX1, PIGS, MEF2B, SEMA3C, CFAP410, RNASE6, OR8I2, COL8A1, LRP1B, NR5A2, LHFPL6, XRN2, GUCY2F, CCDC3, CDK5RAP1, KIZ
